Organism: Rattus norvegicus
Source: Rat Genome Database disease ontology annotations
Evidence codes: ISO sequence orthology

Genes annotated directly (1):
- Map3k7 (mitogen activated protein kinase kinase kinase 7): ISO from CTD

Disease: Forney Robinson Pascoe Syndrome
Identifier: DOID:9002220
Synonyms: Congenital heart disease, deafness, and skeletal malformations
Parent terms: is a mitral valve insufficiency; is a syndrome; is a osteosclerosis; is a Bilateral Hearing Loss; is a Multiple Abnormalities
